Organism: Mus musculus
Source: Rat Genome Database disease ontology annotations
Evidence codes: IAGP association of genotype and phenotype; ISO sequence orthology

Genes annotated directly (5):
- Cnp (2',3'-cyclic nucleotide 3' phosphodiesterase): ISO from ClinVar PMID:25741868
- Fbn1 (fibrillin 1): ISO from ClinVar PMID:25741868
- Fgfr3 (fibroblast growth factor receptor 3): IAGP from MouseDO; ISO from CTD; ISO from OMIM; 3 more | severity, ISO PMID:10377013
- Gata4 (GATA binding protein 4): ISO from ClinVar PMID:25741868
- Npr2 (natriuretic peptide receptor 2): IAGP from MouseDO; IAGP PMID:15722353

Genes annotated directly: IAGP from MouseDO (4):
- Acan (aggrecan)
- Nppc (natriuretic peptide type C)
- Pthlh (parathyroid hormone-like peptide)
- Spred2 (sprouty-related EVH1 domain containing 2)

Further genes annotated to more specific terms (10):
- Matn3 (matrilin 3)
- Dync2h1 (dynein cytoplasmic 2 heavy chain 1)
- Col2a1 (collagen, type II, alpha 1)
- Slc26a2 (solute carrier family 26 (sulfate transporter), member 2)
- Col1a1 (collagen, type I, alpha 1)
- Hspg2 (perlecan (heparan sulfate proteoglycan 2))
- Comp (cartilage oligomeric matrix protein)
- Kif7 (kinesin family member 7)
- Trip11 (thyroid hormone receptor interactor 11)
- B4galt7 (beta-1,4-galactosyltransferase 7)

Disease: achondroplasia
An osteochondrodysplasia that is characterized by short stature caused by rhizomelic shortening of the limbs, characteristic facies with frontal bossing and midface hypoplasia, exaggerated lumbar lordosis, limitation of elbow extension, genu varum, and trident hand and that has material basis in heterozygous mutation in the fibroblast growth factor receptor-3 gene (FGFR3) on chromosome 4p16.3. Achondroplasia results in dwarfism due to the abnormal ossification of cartilage in the long bone.
Identifier: DOID:4480
Synonyms: ACH; achondroplasias; achondroplastic physique; chondrodystrophia; osteosclerosis congenita; skeleton-skin-brain syndrome
Parent terms: is a osteochondrodysplasia; is a Dwarfism
Child terms with annotated genes: pseudoachondroplasia (2); achondrogenesis type IA (1); achondrogenesis type IB (1); achondrogenesis type II (1); SADDAN (1); thanatophoric dysplasia (6); Short-Limb Skeletal Dysplasia with Severe Combined Immunodeficiency (1); Achondroplastic Dwarfism (1)
